Fused-smurf ubiquitin ligase complex (FUSF)
Drosophila melanogaster, FlyBase gene groups

Identifier: FBgg0001802

Members (2):
- fu (fused)
- Smurf (SMAD specific E3 ubiquitin protein ligase)
